Idiopathic familial dystonia
Homo sapiens, DisGeNET, all sources

UMLS: C0393598
Class: Disease or Syndrome

Score 0.3 or more (7):
- TOR1A (torsin family 1 member A)
- THAP1 (THAP domain containing 1)
- GLRA1 (glycine receptor alpha 1)
- GNAL (G protein subunit alpha L)
- ALDH5A1 (aldehyde dehydrogenase 5 family member A1)
- PRKRA (protein activator of interferon induced protein kinase EIF2AK2)
- KMT2B (lysine methyltransferase 2B)

Score 0.1 to 0.3 (2):
CACNA1A, SGCE
